# anchored component of membrane

Organism: Homo sapiens
Source: Harmonizome dataset COMPARTMENTS Text-mining Protein Localization Evidence Scores
Set type: cellular component
Association: protein-cellular component associations from automated text-mining of biomedical literature
Measurement: association by text-mining

The component of a membrane consisting of the gene products that are tethered to the membrane only by a covalently attached anchor, such as a lipid group that is embedded in the membrane. Gene products with peptide sequences that are embedded in the membrane are excluded from this grouping. (Gene Ontology, GO_0031225)

Genes (226):
PIGA, GPLD1, PRNP, CD55, CD59, CD52, GPAA1, PGAP2, THY1, GPC3, MDGA1, PIGT, PIGV, DPEP1, PIGL, CWH43, PGAP1, XPNPEP2, BST2, XPNPEP3, ALPL, ALPG, ALPP, ART4, DPEP3,
DPEP2, CDH13, GCNT4, GPC1, MDGA2, ART3, GCNT1, PIGO, GCNT2, PIGN, DPM1, PIGM, PIGB, PIGH, PLAU, GPC5, PIGZ, LY6E, GALNT8, ENPP6, GPC6, MELTF, CD48, ACHE, MR1,
KLF11, PIGG, NT5E, PIGP, LYNX1, ANPEP, MGAT4C, ADPRH, LSAMP, PLAUR, PGAP3, UMOD, PLB1, MPPE1, NEGR1, FOLR3, FOLR2, GAS1, ART1, AGPS, LYPD3, LRRC38, MSMB, GP2, PIGC,
CEACAM4, XPNPEP1, CA4, CD46, NOTUM, CEACAM1, NTM, ART5, CEACAM6, PRSS8, CD24, NYX, PGPEP1, CPM, NTNG2, IZUMO1R, SPAM1, PIGF, TFPI, PRIMA1, CEACAM8, GPC4, CD109, PRND, PIGW,
RBMS2, HJV, DPAGT1, CEACAM7, LCK, PMM2, GDPD5, DOLK, NAXE, TLR2, TREH, FOLR1, FYN, HCFC2, KHDRBS3, APOE, GALP, SEMA7A, PIGK, CD44, NTNG1, CNTN2, CNTFR, MT4, CD58,
LEMD3, PLA2G1B, HIBADH, DPM2, HYAL2, RNASE3, NLGN2, ZBTB14, PCCA, CRIPTO, INS, NCAM1, ARHGAP44, CD4, AOAH, GFRA2, CA2, TSKU, SCN2A, OMG, TFRC, FCGR3B, IGHG1, MSLN, TSHR,
LRRC4, SNX33, NRTN, PARP14, ADGRG2, HNRNPR, PRKACB, PLG, EGFL7, PIGR, RGMA, CERS5, LAP3, CEACAM5, LOXL1, MMP25, ISYNA1, NLGN1, HSF4, RBMS1, PARP1, SIGLEC14, MYD88, BCHE, RDH5,
CANX, TIMP1, B4GALT2, B4GALT3, MGAT5, CA6, SEC24A, PSPN, YKT6, PROP1, BST1, EFNA3, SETD1B, TMPRSS13, RBSN, CP, PIGY, NPTN, CD2, LPL, F3, ULBP2, CA12, B4GALT5, LMLN,
CXADR, SOCS2, TF, GZMH, CAPRIN1, ITPKB, FDFT1, ALG1, GYPA, IGF2, CAV1, RTN4R, SSX2IP, KNG1, CORIN, SEC31A, NLGN3, MME, EMG1, C1QBP, ZMPSTE24, CA9, CFTR, PTCH1, SERPINH1,
ACE
